Organism: Homo sapiens
Source: Enrichr library PFOCR Pathways 2023
Set type: genes read from a pathway figure of a published paper
Resource: https://pfocr.wikipathways.org/

Genes (13):
- COMT (catechol-O-methyltransferase)
- CYP17A1 (cytochrome P450 family 17 subfamily A member 1)
- CYP19A1 (cytochrome P450 family 19 subfamily A member 1)
- CYP1A1 (cytochrome P450 family 1 subfamily A member 1)
- CYP1A2 (cytochrome P450 family 1 subfamily A member 2)
- CYP1B1 (cytochrome P450 family 1 subfamily B member 1)
- HSD17B1 (hydroxysteroid 17-beta dehydrogenase 1)
- HSD3B1 (hydroxy-delta-5-steroid dehydrogenase, 3 beta- and steroid delta-isomerase 1)
- HSD3B2 (hydroxy-delta-5-steroid dehydrogenase, 3 beta- and steroid delta-isomerase 2)
- HSD3B3
- HSD3B6
- SULT1A1 (sulfotransferase family 1A member 1)
- SULT1E1 (sulfotransferase family 1E member 1)

Gene set: PMC5722548 F1
Study: PMC5722548
